microRNA set: Glutamatergic synapse
Species: Mus musculus
Database: miEAA, KEGG mature

microRNAs (189):
mmu-let-7b-5p, mmu-miR-100-5p, mmu-miR-105, mmu-miR-10a-5p, mmu-miR-10b-5p, mmu-miR-1187, mmu-miR-1188-5p, mmu-miR-1195, mmu-miR-1198-5p, mmu-miR-1199-5p, mmu-miR-124-3p, mmu-miR-1264-3p, mmu-miR-129-1-3p, mmu-miR-129-2-3p, mmu-miR-129-5p, mmu-miR-1306-5p, mmu-miR-133a-3p, mmu-miR-134-5p, mmu-miR-136-5p, mmu-miR-139-5p, mmu-miR-140-5p, mmu-miR-142a-3p, mmu-miR-146a-5p, mmu-miR-148a-3p, mmu-miR-148b-3p,
mmu-miR-149-5p, mmu-miR-150-5p, mmu-miR-152-3p, mmu-miR-153-3p, mmu-miR-155-5p, mmu-miR-15a-5p, mmu-miR-17-5p, mmu-miR-181a-5p, mmu-miR-182-5p, mmu-miR-185-5p, mmu-miR-187-3p, mmu-miR-1892, mmu-miR-1896, mmu-miR-1897-5p, mmu-miR-190a-5p, mmu-miR-1912-3p, mmu-miR-1933-5p, mmu-miR-1949, mmu-miR-1960, mmu-miR-199a-3p, mmu-miR-199b-3p, mmu-miR-19b-3p, mmu-miR-202-5p, mmu-miR-203-3p, mmu-miR-204-5p,
mmu-miR-207, mmu-miR-216a-5p, mmu-miR-216b-5p, mmu-miR-223-3p, mmu-miR-24-3p, mmu-miR-26a-5p, mmu-miR-290a-5p, mmu-miR-291a-3p, mmu-miR-292a-5p, mmu-miR-294-3p, mmu-miR-295-3p, mmu-miR-297a-5p, mmu-miR-297b-3p, mmu-miR-297b-5p, mmu-miR-297c-5p, mmu-miR-298-5p, mmu-miR-301b-3p, mmu-miR-302a-3p, mmu-miR-302b-3p, mmu-miR-302d-3p, mmu-miR-3059-5p, mmu-miR-3064-5p, mmu-miR-3071-5p, mmu-miR-3074-2-3p, mmu-miR-3082-3p,
mmu-miR-3082-5p, mmu-miR-3085-3p, mmu-miR-3086-3p, mmu-miR-3087-3p, mmu-miR-3089-5p, mmu-miR-3097-3p, mmu-miR-3098-3p, mmu-miR-30e-5p, mmu-miR-3100-3p, mmu-miR-3100-5p, mmu-miR-3110-5p, mmu-miR-324-3p, mmu-miR-329-3p, mmu-miR-331-3p, mmu-miR-335-3p, mmu-miR-339-5p, mmu-miR-340-5p, mmu-miR-346-5p, mmu-miR-3470a, mmu-miR-3470b, mmu-miR-3473a, mmu-miR-3473c, mmu-miR-3473d, mmu-miR-34b-5p, mmu-miR-350-3p,
mmu-miR-362-3p, mmu-miR-362-5p, mmu-miR-363-5p, mmu-miR-377-3p, mmu-miR-378a-3p, mmu-miR-384-3p, mmu-miR-3969, mmu-miR-411-5p, mmu-miR-425-5p, mmu-miR-431-5p, mmu-miR-448-3p, mmu-miR-450b-3p, mmu-miR-451a, mmu-miR-466a-3p, mmu-miR-466a-5p, mmu-miR-466d-3p, mmu-miR-466d-5p, mmu-miR-466e-3p, mmu-miR-466e-5p, mmu-miR-466f-3p, mmu-miR-466h-5p, mmu-miR-466i-3p, mmu-miR-466i-5p, mmu-miR-466j, mmu-miR-466k,
mmu-miR-466l-3p, mmu-miR-466l-5p, mmu-miR-466m-3p, mmu-miR-466m-5p, mmu-miR-466n-3p, mmu-miR-466n-5p, mmu-miR-466o-3p, mmu-miR-466p-5p, mmu-miR-466q, mmu-miR-467b-5p, mmu-miR-467f, mmu-miR-467g, mmu-miR-471-3p, mmu-miR-488-3p, mmu-miR-489-3p, mmu-miR-499-5p, mmu-miR-504-5p, mmu-miR-511-3p, mmu-miR-5113, mmu-miR-5125, mmu-miR-5127, mmu-miR-5135, mmu-miR-541-5p, mmu-miR-542-3p, mmu-miR-547-3p,
mmu-miR-574-5p, mmu-miR-592-5p, mmu-miR-665-3p, mmu-miR-669e-5p, mmu-miR-669f-3p, mmu-miR-669g, mmu-miR-669i, mmu-miR-669j, mmu-miR-669m-3p, mmu-miR-669m-5p, mmu-miR-669n, mmu-miR-674-5p, mmu-miR-676-3p, mmu-miR-677-5p, mmu-miR-683, mmu-miR-692, mmu-miR-693-5p, mmu-miR-694, mmu-miR-706, mmu-miR-709, mmu-miR-712-5p, mmu-miR-713, mmu-miR-717, mmu-miR-741-3p, mmu-miR-743a-3p,
mmu-miR-743b-3p, mmu-miR-758-3p, mmu-miR-759, mmu-miR-760-5p, mmu-miR-7a-1-3p, mmu-miR-7a-2-3p, mmu-miR-7b-5p, mmu-miR-875-3p, mmu-miR-876-3p, mmu-miR-876-5p, mmu-miR-882, mmu-miR-9-5p, mmu-miR-99a-5p, mmu-miR-99b-5p
